Organism: Homo sapiens
Source: miEAA, NPInter precursor

microRNAs (2):
hsa-mir-181c, hsa-mir-181d

microRNA set: GPATCH4
